Pancreatic Diseases
Homo sapiens, Comparative Toxicogenomics Database

Identifier: MESH:D010182

Marker or mechanism genes (5):
- AGER (advanced glycosylation end-product specific receptor): PMID 24036142
- ALB (albumin): PMID 17169978
- LEPR (leptin receptor): PMID 3519326, 39701215
- POMC (proopiomelanocortin): PMID 6143199
- SPP1 (secreted phosphoprotein 1): PMID 20495387

Therapeutic target genes (1):
- HMOX1 (heme oxygenase 1): PMID 18784349
